Chlordiazepoxide
Homo sapiens, Enrichr library IDG Drug Targets 2022

Set type: protein targets of a drug or compound
Resource: https://drugcentral.org/

Genes (23):
ACHE, BCHE, CCKAR, CCKBR, GABRA1, GABRA2, GABRA3, GABRA4, GABRA5, GABRA6, GABRB1, GABRB2, GABRB3, GABRD, GABRE, GABRG1, GABRG2, GABRG3, GABRP, GABRQ, HRH1, TRHR, TSPO
